Organism: Homo sapiens
Source: Enrichr library Jensen TISSUES (part 5 of 5)
Set type: genes or proteins expressed in a tissue or cell type
Resource: http://tissues.jensenlab.org/

Genes, continued:
EIF3G CYP2D6 CPT2 TMEM59L ZNF396 NPHP1 EXOC4 BEST3 PAGE3 MTRR HTATIP2 MAN1A1 PRDM15 MYADM ACOT9 TSEN15 PRLH PPP3CB EDNRA CST3 BORA NOA1 ENTPD2 NEK5 ALG10
TRAPPC2L PLAAT1 HIBCH CAMK2D SYS1 ECHS1 HMCN2 QRSL1 MYLK RASAL2 TMEM170A KLHL29 CYP4A11 RIMOC1 GTPBP10 ASPRV1 RPL6 AKTIP ADCY5 FRG2B ALOX5 INSRR MAMDC4 RALGAPA2 ADAT3
AMZ2 SIT1 RUMY3 EXOC3L4 IMPDH1 LIX1 COL15A1 GUCY1A1 TUSC3 RAD54L2 CEMP1 PFN2 NSD3 FBXO41 KPNA3 PGAP3 DMPK SCARF2 SLC25A25 MARCHF5 SMAD1 TTC21B EPB41L5 PDZK1IP1 NDUFA11
EIF4E ST3GAL6 SLC25A51 LRWD1 H2BC5 TSC2 SLC38A10 BTBD9 TTF1 MAP3K1 WDR19 NR1D2 CNTN6 DCLK3 CD19 NYAP2 POLR3K STAB2 NBPF14 AAMP SEC14L5 GLP1R ABI1 TIPE3 SLC25A32
CD68 TAF8 CMSS1 SIDT2 CACNA1H SFTPA2 SMARCC2 GLIPR1 MLX COQ8A TGM4 DISP1 TNFRSF14 DSPP GZMK SQLE PLEKHG4B GMPR2 WDFY4 C9JYP6 COMTD1 MBTPS1 TTC33 POU2F2 RPL35
KRT39 ATP6V0E1 C1GALT1C1 PDGFA SRPK3 RNPEPL1 TIMM10 EFS TPST1 USP3 ARID2 RUBCNL PRR4 DNAAF9 DDHD1 GREM1 COX8A MUC12 INPP5K BMP1 MTCH1 CREB3 CD8A C3orf18 COX7C
SPMIP3 PRKACA COTL1 PTPN9 ANAPC7 GPR84 PKD1L1 TES EFCAB11 TDP2 SLC25A39 NRIP3 EIF3C EHBP1 ZFP90 XKR6 FGD6 SAYSD1 MT-ATP6 CCDC157 DEF6 TCEA3 CCNG2 PVR CFAP157
PARP14 ILDR1 TMEM25 AGXT IRX6 PEMT POLR2A FAM20A PHACTR4 GADL1 DZIP1L AFM TCF20 ATG3 NUP155 FAM167A-AS1 RNF133 KBTBD7 SNAI1 YBEY FFAR2 SEC31A LBP PARP8 TBC1D22B
CBR4 H7BYR5 G2E3 C1orf162 KYAT3 EID2B ADAM23 LINC01556 CSRNP2 HEG1 SMPDL3A ZNF692 CIBAR2 GUCA1C SMARCC1 ZSCAN30 ADGRG6 DYNLT2 RAB6A ZNF488 CLVS1 TUT7 CTDSPL2 SERPINB12 KCNAB3
ANXA7 PBX3 NDUFA7 XRRA1 SLC7A11 LRRC8A SCO2 ARHGEF17 ARFIP1 NCOA6 AHSG MIPOL1 IMMT USP21 COL22A1 KATNAL2 CRYL1 PARP16 PNPLA4 ZNF793 MTUS2 CYP2U1 SSBP3 GANAB GCN1
EML4 RAB41 SLAMF7 SNRPG MAP4 DOK1 OR4C15 BCO1 LRRC23 CHIC1 OSTF1 RFFL GPR146 CMPK2 TOLLIP COL13A1 ARRDC3 ZNF71 MEF2B UTY SPATA9 VIPAS39 ARR3 NAA50 CHCHD6
PHF21A YAE1 RPF2 C19orf53 TMEM235 CD38 NFAT5 ABTB2 SFT2D2 EGF CEP290 GCLM ZNF510 GORASP2 THOC5 DCK LRP12 SLC46A2 IFT43 FGFR1 BNIP3 B1B108 JCHAIN EMC2 ENTR1
TFPI SCGN ZNF562 UTP14C RFPL3S PLGRKT F8WER4 TMCC3 ARPP19 IFIT5 ALDH1A1 ZBED4 ADGRF1 AMOTL2 H2AC19 CNMD S1PR3 SPIRE1 NOXA1 RAB18 OR2V1 ECI1 SH3GL3 CSF2RA GDF6
YPEL5 HOXC5 WFDC2 RPS6KL1 CETN3 RUBCN DUSP15 CCR4 EVA1A GPALPP1 ELN EBP CTAGE9 PADI4 HPGDS HOATZ NPIPB3 MALT1 OSCAR GRK4 FHOD3 UCHL1 TRANK1 GID8 CDKN2A
KMT5A STAT2 UBXN2B UBQLN1 SPHKAP SYNJ2 PHLDB1 COASY ABHD14A-ACY1 TRAPPC9 CBX6 AIMP2 ANKRD36 IARS2 ZNF790 ZNF169 S100A6 PRPF19 RNPS1 SEPTIN2 ING4 VN1R2 AP3M2 PRIM1 SLC25A46
PAN3 SOX6 HEATR9 CAMTA1 BET1 ZNF614 CD101 SMYD1 H1-3 WFDC3 LETM2 ZNF212 ESYT3 MTARC2 CACNA2D1 ARMC1 CD247 KCNS2 EPHB2 DHX35 DNAI1 KLHL2 RGS12 IL36B KLHL31
LIMA1 ENAM TATDN1 ITGAE ENPP5 H2BC6 NFIX CD44 PHTF2 PAXBP1 FOXS1 CLEC4D SAFB AC026703 CDC6 MRPL41 FZD1 TUBAL3 MAGEB5 PDSS1 TICAM2 UFM1 AASDH TNRC6A CFAP36
UEVLD HNRNPL DGCR2 H0Y6H1 NLE1 ABCF2 ARL6 DISP2 ZBED1 DYNC1I1 C2orf15 LOC100288966 OR10G3 SSX1 COA5 CCZ1B PARVA AMN GADD45G RHOC CDADC1 PNN ABI3BP C10orf67 VGLL3
COL4A1 DCAF10 OTUD4 USP15 TMEM8B BICRA TNS2 ABCB7 TNFSF8 GBE1 ISCA2 SSNA1 CHORDC1 AKNAD1 C14orf180 BORCS8-MEF2B LOC101060037 UBR5 LAMTOR4 TUBE1 IQGAP2 RAMAC COQ8B UROC1 NOLC1
PRRX2 FKBP14 HLA-C GLIPR1L1 KANSL1L ZNF300 USP32 PALS1 MASP1 GPR179 ZNF540 LINC01549 CYYR1 GPR62 SCGB2A2 UBAP2 MAP3K21 TMBIM4 CHST9 MAGI2 C2orf69 RETREG1 RPL22L1 NSFL1C TMEM53
JOSD1 ST6GALNAC5 SEPTIN6 GOLGA2 COL11A2 ANP32A TBC1D3C ACSS2 MOBP DPYD FUBP3 NMRAL1 TRMT112 H2AC7 NRBF2 PCNX1 TMOD3 PRDM10 ATXN1L EBI3 ADORA1 CDH2 LRIT3 TUBGCP2 MAGEE2
SIM1 OPA3 MUC19 MTMR9 LGALS12 NAPA Q9P184 HLA-G CHRM4 UBE2E1 HACL2 NAPG HSP90AB1 LIPJ TCF7 H2AC16 PAX6 ACTR1B OAT KCNV2 ITGB3BP N4BP3 FEM1B KRTAP8-1 ASMT
SORBS1 LGSN ALOX12 SKOR1 MORC1 MAGI1 PPEF1 GAREM2 FRYL PRMT5 LHX6 PHIP NOL10 SENP7 CERS4 SLC39A13 TBCCD1 KIF24 HGSNAT ATP6V0A4 CNRIP1 NT5C3A LY6G5B ARHGAP28 GMCL1
ZNF251 A8MUH5 UBL5 LTBP4 ERV3-1 BTBD18 PCDH10 PPEF2 TIAM2 RCE1 LIMS4 BMI1 MAZ PPP2R1B MOB3A B9A007 GFRA3 EFCAB5 P2RY11 CTPS1 KCTD5 RNF31 INSM2 ZNF517 STK31
SKA2 F2RL2 PROSER2 CTCF USP40 TTC8 TRIM45 ATF5 PWWP2A KANK1 DAW1 NECTIN2 CAPN12 LOXL2 DENND6A BEND6 RIOX2 CCN1 CCDC97 UBE2S MB21D2 RSAD2 NAT14 NAA20 WDR83OS
PRXL2B PCK1 YBX3 RNF141 THTPA PEX11G PYROXD2 COX6B1 TAF4B MYOZ2 FBXW4 PKD2L2 PSMB1 PURG EVI2B TTYH3 SIGLEC6 THRSP ACTC1 ZNF165 ADAM9 ZC3H12C SPRY2 PALD1 CCNE1
CCDC120 XKR4 FAM161B HOXA3 S100A9 ACTR10 MUSTN1 GSG1L TRAM2 CLIP4 MFN1 SSX4 KCNJ5-AS1 TMSB15A UTS2B NFIL3 TMEM47 ZNF202 ZNF791 NEBL FGF1 DEAF1 POLRMT LARP4 CALD1
KRTAP9-7 SMNDC1 PET100 CDK5 SLC60A1 RPS20 STRN3 CYCS RNF135 PRKAR1B LINC01620 HEXA SNX18 IL17REL APOBEC4 ADA2 TM2D1 HNRNPUL1 ADAM7 CDK12 BOLL FCGR2A AGO1 WDPCP DCX
MON1A ATAD3C IL13RA1 TPST2 GLS2 RUMY1 MDH2 GSTO1 CYB5R5 EARS2 PRKDC SGCA RPUSD2 SFRP2 CECR2 SERPINF1 FZD3 ATP5PF TMEM160 CLPB HNRNPC PAK3 OLA1 PLEKHF1 TJP1
PLAC9 HNRNPA2B1 SPINT4 RAD17 MYDGF DPP9 TASP1 LRRC43 FBXO42 BLCAP FZD4 GALNT6 MRPL2 CTSG ELSPBP1 VWC2 SLC46A1 ROBO2 IL37 PAGE4 NOP58 TBC1D13 TGM3 TRMT6 CXCR6
TMEM263 AP5S1 C19orf33 RPS6KC1 DBN1 AGER RFC4 COQ10B EIF3L CSNK1E SPAST ARCN1 SRSF11 EDARADD SUSD4 TLCD4 NR1H2 TANK KHK ZNF513 ZNF467 CPB1 CYP3A7 PAK6 TXN
CRISPLD1 PABPC1L2B SEMA4B ZNF572 WWP1 TPPP2 TAL2 GAS2L3 PPA1 RAB11B VWA2 MEOX1 ARMCX1 ATOH7 CYB5R4 SEPHS2 PIM3 SLC71A3P RANGAP1 PTGFRN RSBN1 P3H4 THEM6 NELL1 SPATA6
FILIP1L PRSS22 TMEM41A STK4 TRIM67 RGL4 PTCHD3 HSF1 TRPS1 LBX1 ZNF277 AFAP1L1 ADH1A DPH7 CLDN9 CCDC25 GIPC2 RPL18A AMPD1 TYMP MRPL50 RBBP8NL FAR1 FGB APOBEC3G
IRF7 SGMS2 REEP5 ANK2 PTH1R NAP1L6P ABCA6 RCCD1 ZNF256 WDR74 SP140L WASHC4 TMPRSS15 PSMD6 ROBO4 ERMARD GPHRA UTP3 NID2 SYMPK MPP1 NALF2 CKAP4 ARHGAP39 KDELR1
ZXDC DCLRE1A PCYOX1L COA6 NAP1L3 FBXO15 MSL3 BLOC1S4 AP3B2 CELF2 USP13 ALG1 CHST6 CCNO PRDM6 TSSK4 PLCB1 CLSTN2 FMNL3 PCID2 SP6 COMMD1 RPS18 LSG1 RANGRF
DERL3 NUS1 RAPGEF1 STOX2 FAR2 PLPPR1 BRPF1 ISCU PPM1J CELF3 GM2A CD79A CAMSAP1 PSMB2 PABIR2 KLRG1 CD80 THRB ZNF726 MSLN ERRFI1 ZNF140 KAAG1 LIPE NREP
OVOL2 CHST2 NOP14 STPG4 SACK1E TBL1XR1 SMARCA4 SNCAIP TRMT1 DHX38 RORA ACOT6 SLC30A6 KNDC1 CYB5A INO80E IPO8 KIAA1614 NIPAL3 SLC44A2 CDKL2 AMZ1 OTOF TMEM151A PANK2
WNT11 PCDHGC4 PHF23 FAM153A NSA2 TALDO1 PREB ICA1 FBF1 TOX LAMB1 C4BPB PRDM14 ITPK1 RPS14 CAPN8 SMAD3 ATP6V0A2 KLHL26 SETD9 S100A4 ADM2 HBG1 CEACAM7 RARS2
EPM2A THG1L HARS1 C3AR1 RWDD3 C5orf63 HRH4 DNAJB1 B8ZZS3 RHBDL1 DDX51 CNDP2 CDK10 SNTB2 PPIH NAIF1 SEPSECS HACD1 GPR137B PPP1R3D ERLIN1 LMTK1 USP8 MRTFA RAB11FIP5
C4A CPEB3 SH2D5 MR1 ZNF669 ZNF280C PEX10 SPAG8 ALDH1B1 SPDYE3 CCDC185 CRABP1 TINF2 NEDD9 MGAT5 NR4A2 COPG1 SNX30 DHRS4 SAMD12 OTOR TPT1 CYP7A1 RELT CHMP1A
APOL1 VPS8 VDAC1 STIL GOLGA4 RPS8 MANEAL COL28A1 SYDE2 SMURF2 ZHX2 SLC7A4 MAPKAPK3 CASP6 CDPF1 LOC100653515 CLCA4 GLMN DPYSL5 DEPDC1B ACTA1 FXN LRP4 WNK1 BCL2L1
CASQ1 SLC17A6 USP7 ZNF620 RAB35 LDHC VHL ANKRD9 RNF139 MLLT1 PDIK1L CACNA1E TMEM198 GDNF UBA7 KIAA0232 DIRC3 NONO RIMBP2 CRYAB FN3K HYCC2 PSMC3IP BRCC3 STK35
CORO6 CPNE2 PARS2 RPGRIP1 WNT9A TRERF1 EIF4H GPR137C BAG5 RP1 ATXN7L2 GHDC KSR1 SAMD8 CLEC18C CHRDL1 FAAH2 ZNF184 ESYT1 GCNT2 HINFP DZIP1 EFNB3 USP47 HLA-DOA
MSMO1 ACP6 GPX8 BBS2 ACSM6 ARL2 ESD MYO7A COL23A1 WASF3 CKS2 PPT1 PROX2 DNAH7 PLEKHO2 C7 ZNF704 IZUMO4 LUZP2 TRIM16L PSTPIP2 SLC40A1 LIPA TCN2 TMEM126B
CCT3 STIM2 USH1G BLTP3A GRAMD2A SLC50A1 ARL5A RFC2 DDX17 NXNL1 PTPRS HTR1F PHKA2 CFAP107 PARP15 PRKCQ RNF145 AMOT CAST TRRAP COX5A FOXC1 CTNNAL1 TOR4A ZNF91
RMDN1 EIF3E TNNI3K COBLL1 IER2 MIB1 PROCA1 OR1S1 DLEU1 GALNS TMX4 INTS12 MRAP2 KIF4B RGPD5 LRRC19 LYSMD1 HMGCR IRAK3 ARHGAP4 GLRA4 ALDH3A1 VAMP8 TROAP CFAP97D1
ENKD1 GSTP1 BCL10 PMEPA1 LYG2 TFCP2L1 ANKRD24 HSPB8 TANC2 SLC18A3 UBN2 SDHD LMTK3 CIRBP SPCS3 CBFB IDH3A NRIP1 CCNDBP1 MEIOB ZC4H2 CERS6 SIN3A GSTA5 DAD1
GCK GEN1 PIP4P2 AOX1 IQSEC3 TEPSIN CAMLG WDR7 TSLIG3A POR TNR EPHA6 ONECUT3 ZNF583 STX18 SLC15A1 PCMT1 KLHDC7B DOC2A GLB1L2 KREMEN1 TEX35 STRC CACFD1 RASL11A
HRC PECR TFRC RAP1A ZC3H12A PARD3B PCP4 CENPL BOK CAV2 TPSD1 OTOP3 ACAA1 AP3S1 MAIP1 RGS22 LGALS1 SNRPF BCL7B DUSP4 HOXB4 CPTP HAO2 RORB REEP4
LAMC1 PIGS MMRN2 CAND1 HAGHL ALPK1 SHMT2 PRDM16 SETDB1 CNOT10 ZNF235 MRPL45 RASSF4 IL1R1 PAQR3 DDAH1 FOSL2 SNRPE UBXN6 FHIP1B ZNF121 C11orf16 MT-ND3 CYB5D1 PLAG1
RTL3 GRIK1-AS2 POU6F2 PHC2 PXYLP1 AHCYL1 RMDN2 ZRSR2P1 CFAP70 TBCC CUL1 MLL4 TCEA1 ARL8A COLCA1 SHCBP1 BAHCC1 MGAT2 ARL6IP1 APPBP2 TAF1B RIF1 ZFP30 SCN11A GJA10
COL7A1 RNF128 GRTP1 OR4K15 SLC1A4 CNGA1 AMD1 TRIM32 NAA15 ENTPD5 CFAP90 ZBTB7C SF3A3 CUL3 BBOF1 GAB1 LIX1L MRS2 SCEL BLTP3B DBF4B SLC35B2 SCPEP1 CTSK SEMA3E
ITGA8 LINC02907 GDA KRT26 REEP1 ESR2 STK17B ATXN7 ANKRD16 DEPDC4 PIWIL3 MC4R CELF6 LMO3 TYW3 C9orf163 RASL10B CDC5L MYL4 CEP72 TSPAN8 POLD1 ZCWPW1 PAXIP1 METTL2B
LDHA SLC6A12 YI025 KLHL8 MRPL53 HIC1 RTKN IPMK POLR2K SLAMF8 BICC1 SLC35A4 COQ2 RPTOR NDFIP2 MCM5 NBL1 TIMM8A SRF H2AC20 NDUFV1 IGFBP2 CARD11 NCOA1 HK2
TPK1 CD300E ABHD3 FKBP7 SIRT1 SLC22A8 GALNT3 ZCCHC8 SWT1 RRN3 KEAP1 HMCN1 DAGLB BTNL3 SKIC2 GIT2 MAB21L4 ASTN2 EXTL3 VNN3P COL17A1 C2orf80 ITGA4 NPL ADIG
TTLL8 H2AC11 USP29 CXCR4 BEND4 GPR149 IL13 CASP1 TMX3 SCN7A CFAP58 SKOR2 SLC35D3 C1QTNF2 SLC26A7 BMERB1 LCT ITGB5 RPA3 KLHL7 IL33 NAGK RARRES2 ESS2 RALBP1
IGF2 GSKIP TMEM97 FBXL6 ADAT1 ACSL3 MC5R NYAP1 EPHX3 EXD2 CYB5R1 MCTP1 AVPR1B PRRC1 ADPRHL1 BHLHE23 FHL3 D6REZ9 GINM1 ATP6V1H LOC100506127 DTX3L GCNT1 TAOK1 DYNLL1
BUB3 NPC1L1 ZNF143 RAVER1 SLC19A3 KYNU ADAMTS3 ST3GAL5 WDR72 ZNF765 ESM1 H7C1X1 ACTR8 PEX11A ANKRD34B KLHL22 OAS1 MTHFS ANXA2R AOC1 FMO5 POGLUT1 PMP22 CCDC28B SPTLC1
CASTOR3P RDH11 HOXA2 IFFO2 HMG20B CNIH4 EEPD1 MYL10 SCUBE1 TMOD1 KIF12 C3orf70 AAR2 TMEM200A FJX1 PID1 PRPS2 SART1 TREML1 SLC35G2 CCDC85B TRMT61B SGPP2 ITIH2 SLC25A21
ADAMTS10 ADAM29 TM9SF1 KCNE3 KRT10 ITPA ELAC1 ZBTB43 MYL7 COL11A1 ACBD3 CLASRP TNFAIP1 SUCLG1 FAM110B TMTC1 COPS6 KHDRBS1 BFAR E7EPV4 MTPAP CCDC181 PMPCB DSEL RIOK2
ZBED2 PDAP1 CPSF6 NRCAM TRIM74 BIN3 ZNF493 ERH CPN1 SRSF6 KIAA1143 AKR1C4 CLEC2D ODF2L CMTM3 PTCHD4 PIK3CD-AS1 CHRNB1 NUCKS1 PPP1R8 SLC27A6 F10 RANBP9 SNX10 ZNF460
KCNA2 NEIL2 LPAR3 FAM168B SEPTIN11 ERG PHKB PDE4D OLFML1 MEPE POTEC MCIDAS ADGRE1 NGRN ITPKB SHLD2 UVRAG TMEM143 KIAA0586 EIF4B LDHAL6B ZNF85 OTOP2 GFAP SBK1
DNAJC12 MYL6B HEMK1 HPN FRA10AC1 VIPR1 ATP8A2 CPA3 DEPP1 AMMECR1L POP1 BICDL2 MBIP TAS2R40 PYGO2 SMDT1 LIN9 DUSP29 NUP205 ZSCAN9 TRIM49C CYTIP THAP3 BRD2 BSPRY
KCNQ3 PAG1 PODN ZFP42 ENTHD1 ALPL PHF21B LCN10 LIN7C GOLGA6A PGM5 MRPS24 SPAG7 CST7 NOBOX MCF2L TTC9B CFAP221 PPTC7 U2SURP LINGO4 DEMA1 MAD1L1 MAD2L1 ARRDC5
TUBA4A GABBR2 GATC TPRG1L FAM168A EXOSC3 ELOA DDX19A ARHGAP22 KLK9 SALL2 URI1 STX3 ANXA10 ATG16L2 UCN3 TAGLN HMGB3 POLR3C PMFBP1 PSME3IP1 LCORL CHMP2B RDH12 PPIG
ELK4 SPG7 CRX SMOX ENO4 NFAM1 TPR CAMKV DNAJC30 GLTP LRRTM1 SULT1B1 ZNF319 RDH14 ACTR3 RPS5 MTMR11 AZU1 CHEK2 RABL2B UBAC1 EXOC7 DIO2 SUN2 GNRH1
METAP2 ARRDC1 ZDHHC15 PRH2 BRWD3 PELI3 IBA57 YIF1A VIT AMBRA1 NHLRC3 FMR1 CREB1 ZNF511 SMIM10 NMS PRKCI RPL39 TMEM208 AKAP19 MAP1LC3A RAD50 GPR137 FMOD H2BC3
DGCR6 PRR12 ARID3B DMAP1 LRRC45 SLC4A7 MATK APMAP TOM1L1 FBXL4 HVCN1 ZNF282 AK8 C9J1J8 TAMM41 ACSF3 FIP1L1 COIL PIGC TMC7 USP2 RAB21 PKMYT1 CXCL10 SHH
KCNS1 MAPK8IP3 ELOF1 CNOT2 GPRIN1 PNCK SNRNP200 NKIRAS2 MRC1 PPP1R9A RNF11 GLUD2 MBNL3 NUDCD3 DEFB124 PSMC1 ZNF48 EEFSEC ISG15 MTARC1 STRBP MAP6 SMC1B RTL4 LONRF2
DLK2 COPS3 MTCL2 OXCT2 WBP1L CLEC10A KCNJ4 MMP1 ATP5F1A CCDC82 FUT3 SHB EZH2 MROH9 PPIL2 HBD TMEM33 MEPCE GSS SLC35E4 ANKMY1 CABLES1 RYR2 SNX14 BTBD1
SIGLEC15 CDC42EP5 SVIL TNFAIP8 KIAA1549L RASA1 ZNF229 BAX TTLL3 CAMKK2 ZBTB40 ZP3 IL1B HAPLN1 TXNL4A MAN2A1 DLK1 PNMA2 RNF166 OCEL1 MAL CHCT1 CD59 STRN POU2AF3
KRT32 ZNF891 IDO1 MATN3 SPSB3 POTEG CAPN14 H2BC11 MED17 SLC38A5 PDCD1 C17orf100 SUGT1 H3C6 ARHGAP33 IQUB GLDN ARHGAP10 FAM227A GSTZ1 CRHBP TAL1 XYLB FAM184B HDHD3
NKG7 EIF4G2 ANP32E ASB15 ANKRD52 CENPU STX19 EIF4A2 TMEM214 DCAF6 SRA1 ETV4 PNPO SLITRK6 TSPAN12 SNX11 MTERF2 PPP1R3E SYT15 POM121C PAPOLB SLC36A1 CASKIN2 ELOVL2 TCERG1
NT5C1B ZNF205 XAGE3 IL3RA YTHDC1 CCDC68 KCTD2 ZNF470 ZC3H18 Q9H3C3 MCM7 GNS VAC14 KLHL9 ZNF805 RFWD3 ZNF74 UQCRFS1 SLC49A3 RRP15 FAH ZBP1 RPL29 CYP2E1 ANGPT1
GPATCH3 FAM193A TRPM4 ITGAM ADD3 PYGL TSHZ2 TBK1 PPCS ASH2L PLA2G1B AKAP13 KCNJ6 ZKSCAN3 CAND2 ARK2C TMEM101 IGF1 ZBTB7B CD93 HAUS6 MRPL18 CCDC78 ARHGAP29 POLR1H
FBRS IMPA1 SERPINA7 EAPP COBL PRR32 KCNG2 STC1 AADACL4 FASLG C11orf96 TMEM176B EZR KLK15 MMP14 CRYZ RABEPK ZKSCAN7 SLIRP-OT1 RHOH SHLD1 CIAO1 FAM241A RPS27 GNPDA1
PDE7A IL17RB NELFE FNIP1 PIK3C2B IRGQ MPST CD14 YBX2 ALCAM FPR2 CFB ANKUB1 HESX1 EYA3 IGDCC3 C2orf76 NSUN5 LRRTM3 RPL3L P2RY6 EDEM3 POTEJ HES6 BHMT
SLC9B1 MKI67 PLEKHA3 DTX1 WDHD1 CNOT1 LRRC37A TAFAZZIN YPEL3 UBAP1 RETN SLC51A CHM GAS1 CCN4 TSR3 ENO1 H2BC26 SLC25A47 ANKRD27 FBXL9P TMEM80 NCAPG HIPK3 SLC6A11
CENPH ZNF439 PIP5KL1 AMBP MED31 DTX3 PEBP4 TRIO CCDC17 LRRC37A3 DNAJB13 ATG7 ZW10 RPS19BP1 USP9Y TIMM21 PROKR1 ZNF639 COX4I1 CHRNA4 TRAIP LAMP2 MDM2 CIAO2B MPP2
SDC4 VPS26A DCP2 ZSCAN2 CDC26 FOXO3 CPN2 SLC25A18 PSMG3 SPINK9 ZFYVE28 BGN SCGB1A1 PPP5C DENND5A CACHD1 ZNF664 ZNF98 NELL2 FDCSP CUL2 Q9HAZ8 STAC NTAN1 PGAM1
TSPYL6 P2RX2 BTBD17 TCEAL9 CAAP1 SCYL2 FOXD4L6 SLC9A9 HORMAD1 KRTAP9-4 ARHGAP11B SAA1 EXOC8 RABGAP1 FNDC3A RAC2 MNAT1 PLCD4 BSN FBXW10B PPP4R3B SSR2 EXOC3-AS1 TRIM29 TRMU
TMEM107 DCSTAMP NDUFS5 TYROBP SDC2 CSF1R TLK2 TM6SF1 SAMD4A TMEM50A RNF114 MRPS14 DNMT3A NAP1L1 RGS11 CLDN20 SCYL1 FOXP1 TSPAN31 SAP18 CNIH2 STYXL2 WWP2 DEFB133 LSP1
BOD1L1 LBR KCNA6 HAUS7 MS4A1 MFSD2B DGKG AKR1D1 ELAPOR2 FIGN WDR91 C11ORF48 TTI2 HDAC6 ANK1 ATOSA IRX2-DT MAST3 LAMA3 CCDC170 CPB2 SLC9C2 IDS MT-CO3 C9orf40
CXADR EPB41 SMIM14 CCDC110 PTGIR CCL4 LRRC1 PRPF39 TXK KDSR IBA57-DT ZC3H12B LRTM3 VSNL1 GPN3 PCGF2 LMTK2 CBLB TMEM129 NCF1 SETD2 BRSK1 SERF1B PLCG1 GPR88
AFDN PUS1 GPAT3 ATP1A3 SYT5 KCNJ3 ZNF789 TTC23 H2AC25 BCL2L2 SSBP1 SLC16A6 PRSS16 AAMDC COL4A2 WAC PNPLA5 SMU1 AKIP1 SEC14L1 AKR7A3 DDX21 USP54 ZBTB11 SRM
LY9 TRIT1 SRSF3 ISG20L2 MOB3B BET1L PTPRQ MCCD1 CACYBP C3orf52 HAS2 RSL1D1 KLHDC3 HYAL3 HSPG2 EPHA7 MAP3K4 SGSM3 BCAN KLK1 SCN9A MEGF10 ANO8 CD46 NLRP14
TULP4 LRRC14 CD300C ALAS1 TEX29 SORBS3 TAF1 TPX2 ATG12 ZC3H13 MOGAT1 FOXB1 DHX15 SPMIP5 ZNF16 EFNB1 ATRAID VRTN TBCE MRPL14 MYO5A RNF13 ALPK3 CD99 AL354898
OPTC TGM2 SPATA31J1 ZNF383 ECI2 EDDM3B MMP19 THADA SLC67A1 SLC5A12 MACF1 PCLO ESPL1 MIB2 KRT71 RPL23 STT3B SMTNL1 UBE4A LRRC2 LRFN3 SLC9D1 NFIC CNTROB GPR173
USP17L10 HBA2 RCL1 FNDC8 ABRAXAS1 NINJ2 KRT72 SMAP2 BUD23 SLAMF9 ESF1 HNRNPH2 NUP62CL GOLGA7B TRAT1 MTR TAF9B Q5VZ43 H3-3A NQO1 NOL7 FAM177A1 MITF SSX2 SIRPG
ZNF471 PSG6 ABHD11 GASK1A HELB ALAD CCDC89 PNMA1 UPK3BL2 POLR2L CENPF BRI3 CAMK2N1 KIF26B SIRT6 CLDN5 MDK CREB3L3 SEPTIN3 MMRN1 CDKN2B ARV1 CFAP91 MRPL33 LRRC8C
UBR7 ZC3H14 TGFB3 PSMA3 PMS1 UBB DYNC1I2 NPEPPS PRCD SULF1 B5MC12 TMEM17 DNAH6 ELF3 ZNF107 SPDL1 SHISA4 CHRNB3 CFAP52 LIPT2 TMOD2 COX4I2 CBX4 HEATR6 ACACB
PLN MPO CSRP1 NTF4 ANXA4 RIOK1 FGD3 ATP6V0D2 MYL2 BMAL2 HACL1 NPRL2 DPCD GRIN2C RPS7 CHRNA1 DPH2 FRAT1 ZNF771 LRRC74A GSPT1 HNF4G NEUROD4 MORN1 TBKBP1
CHAF1A ACTR3C DCUN1D4 SIRT2 MAST1 SFXN2 MMP15 NFE2L3 RNF144B TRA2A ACAD8 NEFH EFHC1 GLS BARHL1 FEZ1 ATP8B2 ETF1 ARFGEF1 WNK4 BRD4 SLC35G1 PAK4 UBA3 S100A11
TGFBI SERINC1 RNF146 ZNF773 TARS3 CYTH3 CHD7 POC1B SYTL2 GTPBP2 CCDC88A GRB14 AKAP8L PNMA8B TEK TEAD3 OIT3 DNAJC5 ALK DCLRE1B BICD1 RPL27 FBXO11 GLDC RNF152
TMPRSS11F OR4A47 PTP4A1 SLC33A2 SCX ADSL CHCHD5 CCDC43 ARAP1 UNC80 AMMECR1 C2CD3 MRFAP1 LIMD1 HNRNPR ST6GALNAC4 DMGDH METTL17 PUS7L IER5L EGLN1 VPS37A PRIMPOL ABHD1 NPC1
MFAP3L TMEM156 ADAMTS2 TFDP2 RSRC1 EMC3 GPR171 USP18 SMARCE1 SLC7A8 GALNT13 WDR38 PPARGC1B TMEM204 KRT7 NDUFA1 SLC22A2 TNFRSF10C ANAPC5 KRT35 LOX CHST7 TRIM54 ZNF521 RRAGB
KCNT2 VSTM5 ADORA2B TBC1D9 WASF2 RNF41 ZNF442 HECTD3 NOPCHAP1 ENDOD1 APH1B NOX1 LRRC4B MYH7B VPS37B MTPN UPF3A ZSCAN5C PGPEP1 ZBTB2 TATDN2 MAP3K7CL ADRA1D ABRAXAS2 DDR1
UPF1 PLEKHG4 ZCCHC10 UBE2H SIRT7 ACVRL1 MED16 ANOS1 GFER LRP6 PDHA2 CCDC62 RPS2 UBTF UAP1L1 SLC4A4 FYTTD1 DCAF4L1 SPATA31G1 GCDH GOLGA6D PPP2CA HAUS1 WNT2 TMEM120B
NRSN2 ZNF525 SLC27A3 SRCAP ARL17B DDB2 SLC25A11 PLAAT3 LEPROTL1 SERTAD3 NOMO1 PLIN3 MAFB PARVB CLC SPTLC3 CPD CCNI2 PABPC3 CFAP251 PADI1 IRX3 CIART ACSS1 NLRP12
GTPBP6 CCNI ULK2 LOC100128264 KATNBL1 HEPACAM2 AK9 POLB CEP78 RADIL PIK3CB PPIAL4C SLC35B4 LASP1 NAT9 ABHD6 WDR90 DDO KLRF1 MPDZ TLCD3B NOAZFP AKR1C1 GAS8-AS1 ADGRG4
NT5C3B GFOD2 PPP4R1 NPR3 SLC2A11 KRT6A JUN ITGA5 CDA ZG16B ETS2 AP4B1 TOB1 FAM110D HPX SLC17A5 RASSF6 TBC1D17 CHI3L2 PLA1A MXD3 HERPUD1 MRPL44 CERK ADGRG2
PRAMEF12 PDE6G WDR87 MSI1 ADNP SZT2 CHMP7 PPP1CC DYNLT2B N4BP2L1 NEDD4L TWNK KCNQ1 GDF15 ZCWPW2 KLHDC2 TMPRSS11A MOSPD2 CCDC182 INPP5J PPM1M TET2 KLF12 HEXD MAP2K4
HAUS8 GIMAP4 ZNF605 CHAC1 AMOTL1 SS18 KCTD20 ANKRD33 ATF6 PLAAT5 NFYA SYT16 KRT1 ART3 DEFB129 CCDC140 PPP1R14D FOSB CX3CL1 ULBP2 ARHGEF10L SP140 BRIX1 SRGAP2 PSTK
LMF1 RCOR3 RNF39 PAX9 LPO DNAJC22 DUSP10 ELK3 TARDBP H4C16 ZC3H3 GRAMD1C MCCC1 WLS MDH1 PISD NAA10 C1QTNF4 PAIP2 TUT4 CMYA5 UACA ZAP70 ASCC3 QTGAL
EPS8 SALL1 SLC22A15 MCAT EIF3D MTFP1 SLC71A1 TMEM87B ZNF563 SPRR3 RNASE6 CALHM5 RIGI TIAM1 LRRC75B TRIB1 CAPN13 COMMD5 SLC17A4 NDUFC1 DESI1 TBX22 ERN2 SDHAF3 BATF
GUCA2A KRTAP3-2 CIB2 FAU FAAP20 RNASEH1 OR6B1 ZNF597 TANGO6 ANKS6 ADAM10 KCNS3 GCA MANF BRIP1 SLC35F4 LARGE2 DIPK1C DDX20 SNRK NDUFS1 LEMD2 TFF1 METTL8 L1CAM
MRPL21 PHF14 CRB3 BBS1 KAT6B VPS37D APOO GALNT17 CDCA3 PATZ1 ZMAT3 SEC24D LPIN1 CDV3 FADD ART5 FSTL5 TMCC2 PFDN5 SLC30A1 TEX14 CRYGN LRFN2 DHODH EIF3CL
PGR NEK7 C1orf167 ATAD1 SRC SACK1B RTL8A CSGALNACT1 FAM204A DNAH3 NRAS ZNF680 ATP6V1G1 ZNF25 KDM4B HMOX2 ZBTB14 CHAF1B PSKH2 ACAA2 ADAR SACK1G MTG2 NUTM2D NET1
PCSK9 PRKCH ROCK2 TPRKB PDCL3 ADAMTS19 CACNA1G GLIS1 NUBPL FOXP4 DNAAF10 MME ZNF713 LEAP2 INTS10 NEU1 WDR82 PRSS55 ZNF100 BAALC MS4A15 CCL14 HNMT SPOP TXNDC8
CTSD PYCR1 ASB14 IL11RA IQGAP1 CDC25A TCFL5 VMP1 C8orf58 STX10 SYT17 EHD2 ABT1 RNASEH2B RMND5B ICAM3 SEZ6 MPZ GNPDA2 FOXD3 EXOC5 ZNF275 C16orf54 LMNB2 AHSP
SERPINB2 SETD7 MTX1 GCSAML PTMA SMC5 S100A14 ALS2CL PLK3 ITPR3 RPL30 SNN MXI1 IQCE ARSG MRPL34 PCDHB1 SARDH LGMN CRTC3 NADSYN1 MAP1S HTR7 MROH1 RNASE9
TNRC18 GRHL2 TBC1D5 FHDC1 CDCA7L FBXO44 EML3 KDM7A KAT14 HAGH PIK3CG LINC03122 RPL7A ESCO1 MZT2A RERG ADCY3 PHF19 RPS19 AFTPH TRAPPC8 IFT20 GALNT7 MFAP2 PRSS38
MYPN SETD1A ASCL2 PITRM1 LRRC26 ZKSCAN8 SYNRG MEF2D PAK1 KCTD10 MAGI3 DEFB121 ZBTB48 TRIP11 KCNK1 SUPT7L GGT1 KIF21B H4C2 IL17RA ARFGEF3 OSBP2 SLF1 CDKN1C AMH
STEAP4 YEATS4 GATA4 GPR174 NLRP6 MB CAMK2A TIMM9 YIPF2 MRM1 SH3YL1 APOBEC3C FAM133B ZRANB3 GUK1 SMIM29 APOB TSPAN15 ARHGEF38 HTRA2 PASD1 RASGRF2 COQ10A MRPL22 FBXW9
BNIP5 HLF ARHGAP45 PREPL API5 DNAAF4 GAK TMED8 PRDM2 GNPAT RUVBL1 NPPC PDCD2L NAGPA WDR6 GLIS3 USP48 LMAN2 ZCCHC24 LPP RAMP1 C1QTNF8 DCDC2C SLC12A9 CHADL
CNOT11 CCDC61 AP4E1 PARD6A LIN28B YARS1 DCAF5 DGKZ NFE2L2 NUF2 NUAK1 FAM110A TRAPPC5 ADD1 DKK3 H3C14 GNL3 C16orf86 CHCHD1 HIPK1 ALDH2 RAB24 FARS2 DHH CYRIA
RBCK1 SCAF8 TCP11L1 SORT1 CLPP ATP13A5 DAAM2 KRTAP27-1 CERS3 MAMSTR PHYHD1 TBL2 CD244 SLC28A2 WDR45B SLC26A6 LPAR6 SENP2 C14orf93 BCL2L12 ACP2 ZNF444 ADCY7 ARHGAP21 MRPL57
NCOR2 DCTN4 CELSR1 POU1F1 TP53I13 ALX1 GBP1 LMLN MTMR4 NPAS4 ISY1 ZNF391 OR10S1 BRD10 CCR5 AATF RTP3 ZBTB26 GNAI1 MAFF GFUS PPP1R17 RBM19 TMEM74 CRELD2
SLC29A1 HERC5 ANKRD10 ACADSB ZNF638 BPNT2 CORIN LGALS7 WDR76 SCP2 INO80B MED1 IL1RAPL2 ATP10A DR1 ZNF8 AXDND1 HMSD PLPP5 EYS MT1G RAD21 KCNK15 HSPA2 SHC2
ENHO GIMAP1 CHURC1-FNTB GOLPH3L TRAF4 LY6S-AS1 LRRC40 FMO2 C20orf96 MSTN ISCA1 PPIL6 TNFSF4 TRIB2 MBNL2 TMED4 PSMB4 ASAH2B AGAP5 GSTT1 OSTN DGAT2 NDUFB1 MIX23 LILRB5
DAO NOS1 ENOX2 CHAD PPP1R21 RMDN3 SMPDL3B TCTA CTSV RP2 PIP5K1C FHL2 BAHD1 SON CEP57 IQCK B2M SPATA31D1 GPR82 MMP28 KPNB1 VPS35 LRIT2 DGLUCY ENDOG
TMEM45A MTSS1 ITGB3 METTL25B DOCK2 MTERF3 H2AP OR10A5 CYSRT1 MRPL1 TTC29 FNDC3B SHOC1 CCT6B PITHD1 FABP2 ERCC2 RPL7 BRD9 RIMKLB LRCH2 SCCPDH KRT83 PP2D1 CDK11A
ATP6V1C2 CHIA GTF2H2 KPNA6 RPRML HTR1B PSMA6 NFATC1 CCNT1 SLU7 RBM17 RUSF1 EIF2B1 CFC1B RNF8 COL1A2 CAB39 C1QTNF12 FBXL15 C6orf132 CIRSR CREBBP CYBB NACC2 DACH1
SFR1 TM7SF2 CLTC EEF1AKMT2 PPP1R3F PAPSS1 GTF3C6 GCNT7 TNFRSF6B GNG11 MON1B KIF14 PLCD1 PLA2G2D C5orf47 PHF12 EDN3 LHFPL7 SLC24A3 FARP1 IKZF1 SORL1 FGA GMIP IL24
PSME4 NPTN ZBTB25 CARD19 ZNF671 SLC16A14 RUNDC3A AFG3L2 TSLIG1 LRRC52 ZNF77 CORO1B CCDC9B MXRA5 TIFA KRABD5 FTSJ1 SLC35F3 HMGB1 PFDN2 TNNT2 PLXNA4 ZNF3 PDCD5 HERPUD2
DNAI7 GSDMB FHIP1A IL5 GNLY ZNF860 TMEM273 ADAP2 BDNF TBPL2 PHOSPHO1 MPV17L CCAR1 SLC38A2 ACSBG1 WSCD1 LAMTOR1 YK004 CYP8B1 CYB561 CCER1 WDR27 ZNG1B VPS72 SURF6
RWDD2B CASQ2 ST6GAL2 STK11 NR0B2 WDFY1 TIGD5 YJU2 RB1 LIAS FANCB EREG EBNA1BP2 MTG1 SFXN5 DYSF TIA1 RNF112 THAP1 USP11 TUBA3C MTRF1 GALK1 KCNJ1 SLN
HBQ1 DKK2 MOB3C PDIA4 GNL1 GRIN1 CC2D1B ATAT1 DNAH2 TRPA1 CXCL11 SNAP91 TCF12 DST YPEL1 TSACC SSB PIEZO1 SMARCAL1 GBP2 BRAT1 MASTL FHIP2A PSMA5 NPM1
DHCR7 IFT81 AKIRIN1 SLK ZNF415 MYC HNRNPF MS4A14 YIPF4 SFXN3 LILRB3 MZB1 NPM2 S100A5 NOTUM SDCBP PIK3R3 C2CD4A TSKU MOGS CYP24A1 HCFC1 GABPB2 ALKBH2 KLF4
NUDT16L1 SMIM7 BORCS7 COMMD9 SENP3 ABHD2 PKHD1L1 COL5A2 IL20RB PRPF40B TMEM212 SYT14 PIK3R2 YIPF3 LARP7 MRPS16 SOX17 PGBD2 RIN2 SLC66A1 ADPRH ID3 NKRF CCDC91 SPINDOC
SH3BP5L CARD10 TESPA1

Set: Lung
